T-cells CD4+
Mus musculus, Enrichr library Mouse Gene Atlas

Set type: genes expressed above or below average in a tissue or tissue sample
Resource: http://biogps.org/downloads/

Genes (191):
Thada, Ggt5, Sdha, A130040M12Rik, 5430434G16Rik, Cd28, 5830458C19Rik, Stk38, Il27ra, Inpp1, Pak2, Ipo5, Skap1, Lck, Fhip2a, Trav12n-2, Zfp119a, 1700111E14Rik, Cd4, Gm5107, Gm8369, 9530001P21Rik, 2700057C20Rik, Msgn1, Gbx1,
Tmem91, Nxpe3, 4933431C10Rik, Foxo1, Kbtbd11, Zc3h4, Fbxl3, 2310009B15Rik, Bcl11b, Phf7, Sema4f, Zdhhc7, Prmt9, Tab1, C77798, D730048M19Rik, Ints10, Gpr15, Limd2, Zfp28, Dcaf5, Txk, Krabd3, 2300004M11Rik, Itgb7,
Utrn, Shld1, Atp9b, Zap70, Elf2, Gm7420, AA517858, Fam184b, Tcra, Nsg2, Gm2682, Cytip, Setd4, Lypd6b, Acad10, Kat14, Arl16, Tcrb-J, Tsfm, A330049N07Rik, Fam78a, 2010001A14Rik, Cd6, Golgb1, 5730407M17Rik,
A730041O05Rik, 5830468F06Rik, Churc1, Vinac1, Exo5, Zfp638, Rnf19a, Cdc40, Lef1, Eif4g2, Mex3b, Tmie, Zfp677, Tnfrsf25, Atxn7l3b, Faah, Sarm1, 9130009M17Rik, Foxk1, Rapgef6, 4933416E03Rik, Gm11346, 5430427G11Rik, Gpr183, Alkbh4,
Ccr7, Tbrg3, Tyw2, Nsa2, 2310057M21Rik, Als2cl, LOC100503725, Zfp689, Patj, Trappc12, Dgka, Itpa, Cd5, LOC665506, Treml2, Tecpr1, Cep97, Afp, Trat1, Rflnb, Krtap4-7, Rps10, Slamf6, A530021J07Rik, Tmed2,
Ap3s2, B130065D12Rik, BB283564, Zfp59, Maf1, Fam124b, A430093F15Rik, A130082M07RIK, Tnfaip8l1, 4930431P19Rik, Lsr, Tmem71, 4833421K07Rik, Trbv1, 4831440E17Rik, AU019752, 4930549C15Rik, Itk, Klf13, Oxsm, Mrpl38, Il2, 2610024D14Rik, Armc7, Ddb2,
Polr3a, C030046M01Rik, Esyt1, Ubash3a, Trib2, Pdk1, LOC100504231, Trabd, 5830453J16Rik, A630023P12Rik, D630030B22Rik, Vps13c, Apobec2, Mus81, Scml4, Dennd2d, 4930456G14Rik, BC021614, St8sia6, Aebp2, Tmub1, Snapc5, Cd247, Sit1, Bcor,
Abcb9, A230107N01Rik, Iqcc, Prrg1, 4732460I02Rik, D10Ertd447e, Zfp287, Lamc2, Zw10, Ms4a6b, Slc25a30, Bola1, C79468, D8Ertd575e, Klhl22, Phf21a
